# ZNF160 (zinc finger protein 160)

Organism: Homo sapiens
Source: ChEA3 tissue library, cervix
Content: genes co-expressed with the factor in samples of this tissue

Co-expressed genes (300):
PIAS2, PAN3, PLAG1, CTD-2165H16.3, LDAF1, ANK3, RP11-24B13.2, STK31, RP11-362F19.2, FAM149A, CPEB1, ZBTB20, CEBPZOS, AC002429.5, TRIM38, SUZ12P1, SHANK1, NTNG2, NEDD9, ANKS1B, CTD-3105H18.18, CACNA1D, FAM184B, LRRC74B, ZNF286B,
RP11-288C17.1, GTF2IRD2B, ICAM2, ODAD1, MIGA1, FILIP1, ICA1L, DAPL1, LINC02898, STXBP4, IFT81, VSIG10, ZNF385D, ZNF514, RELCH, ZNF891, TRPM8, RARRES2, SYNE1, ZNF483, ABC7-42418200C9.1, ITGAD, AC005281.1, KLK7, CTNNA2,
NAPB, GLDN, COL19A1, ITFG1, SPMIP5, RP11-680E19.1, ADCYAP1R1, MAPKBP1, OR7E126P, PCDHGB6, TPI1P1, IRX2, GPM6B, FOXP2, TSPAN7, CDH9, ZNF792, KB-1980E6.2, GLRA1, NOX4, F8A2, RPSAP6, FOXJ1, KLHDC1, ZNF570,
RC3H1, AC000367.1, KIN, TRIM67, ARIH1, SYNPO2, FAM27E3, SLC35F1, SERAC1, ADAMTS18, SLC35A3, RP11-788M5.3, ACE, RP11-820K3.2, HABP2, PPARA, TBR1, HMGB3P24, PEX5L, ZNF683, KLK2, RSPH10B, MYADML, CT45A8, BOC,
DNAJB5P1, RP11-638L3.4, ZNF333, SIX3, CT45A9, BCLAF1P2, FAM171B, OR2A2, RBM43, TIPE1, RNF5P1, DCLRE1C, NOVA2, MIXL1, KRT18P36, RP11-1021N1.1, ATP5MC2P4, TSPOAP1, MED15P9, CTD-2521M24.13, PDILT, RAB33B, HMGN1P16, ANKRD13D, PPIL6,
PDE11A, ZSCAN4, NOVA1, CBX3P9, ZNF284, RP1-203P18.1, RP11-350G24.2, LLNLF-187D8.1, NIFKP4, RP5-928E24.4, IL1RAPL1, CDH7, PIP5K1B, GAPDHP68, SIRT5, TNNT2, HTATSF1P1, AC005086.2, PLCE1, CD3G, RND1, TCEANC, CALHM1, GNRHR2P1, FBXO24,
MOGAT3, SLC26A4, SPATA4, ZNG1C, DOK2, CEP126, USP27X, IBA57, RHD, RP11-475E11.9, CDKL1, CTD-2062F14.2, DNAAF19, ZNF200, IPO8P1, FBXL17, FKBP9P1, RPS2P45, NAALADL2, ADRB1, SHROOM1, PAK5, GRIA4, MTX1LP, PCDH11Y,
GCM1, SCRG1, RPS3AP46, MEMO1, ASPRV1, AC091493.1, KCNMB4, EMCN, DNAH2, SLC41A2, ENPP1, LRRC4C, GNG3, DPF3, IGF1, ARHGAP44, MYO3B, AC002310.17, SFI1, PER2, AC074141.3, MSX1, ZNF66, KLF15, RP11-154D6.2,
RP11-266L9.1, VDAC1P8, RSPH10B2, BTBD7P1, LMBR1L, RIPOR2, GDF5, MTMR3, RP11-483G21.3, TLCD2, LMO3, PRR15L, AC083899.1, B3GNT7, ITPRIPL1, IRF4, RGS9, PAX5, ABCD4, CACNA1E, FAM117A, MORN3, SRGAP2B, CELF5, SLC35G5,
SLC25A48, FAM234B, GFAP, SLC30A7, ADAM5, TRIM2, C16orf54, ACTG1P10, ANKRD45, RND2, GANC, VPS41, ZNF836, OPRK1, KCNT1, RP11-325O24.5, VSTM4, AC008686.1, CFAP418, MOV10L1, GPLD1, MS4A4E, RP11-1415C14.4, POU2F3, MS4A10,
GNPTAB, CEACAM8, PIGX, RP3-449O17.1, CLLU1, TMEM41A, LYPD4, LRRC37A, RAB12, DPP6, KLHL8, USF1, TLK1, RPL7AP66, FAM124A, GPR35, ME2, RBFOX3, RIPPLY3, PLSCR4, UBTFL11, BICC1, RP11-717K11.2, KIAA1586, ELOVL6,
FOXL2NB, SLC15A1, SNAPC3, RP11-29H23.5, SLCO1A2, RP11-252A24.2, MIR9-1HG, VRK3, DOCK7, ZNF397, HSD17B7P2, CDH4, ABC13-48559800H2.1, CDC42SE2, RP4-569D19.5, KRABD5, ELAVL3, AVIL, CACNA1H, ZNF234, ANKS4B, BROX, HNF1B, CEP41, NHLRC3
